BL1000 (FANCI)
Homo sapiens, Harmonizome dataset NURSA Protein Complexes

Set type: protein complex
Association: protein-protein complex associations by identification of protein in complex recovered using IP-MS
Measurement: protein complex by immuno-precipitation followed by mass spectrometry

Genes (94):
- NUMA1 (nuclear mitotic apparatus protein 1)
- RACGAP1 (Rac GTPase activating protein 1)
- CCAR1 (cell division cycle and apoptosis regulator 1)
- CFAP46 (cilia and flagella associated protein 46)
- GCN1 (GCN1 activator of EIF2AK4)
- DCD (dermcidin)
- TUBB6 (tubulin beta 6 class V)
- TUBB (tubulin beta class I)
- IRS4 (insulin receptor substrate 4)
- GTF2IRD2B (GTF2I repeat domain containing 2B)
- RUVBL1 (RuvB like AAA ATPase 1)
- HSPA1B (heat shock protein family A (Hsp70) member 1B)
- CHMP7 (charged multivesicular body protein 7)
- HECTD4 (HECT domain E3 ubiquitin protein ligase 4)
- NPM1 (nucleophosmin 1)
- SUB1 (SUB1 regulator of transcription)
- GRIN2A (glutamate ionotropic receptor NMDA type subunit 2A)
- PDE3A (phosphodiesterase 3A)
- TUBB2A (tubulin beta 2A class IIa)
- EIF4A2 (eukaryotic translation initiation factor 4A2)
- KLHL7 (kelch like family member 7)
- DDX39A (DExD-box helicase 39A)
- PLOD3 (procollagen-lysine,2-oxoglutarate 5-dioxygenase 3)
- GBE1 (1,4-alpha-glucan branching enzyme 1)
- FHIP1B (FHF complex subunit HOOK interacting protein 1B)
- HSPA6 (heat shock protein family A (Hsp70) member 6)
- NOS1AP (nitric oxide synthase 1 adaptor protein)
- FANCI (FA complementation group I)
- CNTROB (centrobin, centriole duplication and spindle assembly protein)
- ZNF746 (zinc finger protein 746)
- DNAH6 (dynein axonemal heavy chain 6)
- WNK1 (WNK lysine deficient protein kinase 1)
- HSPA5 (heat shock protein family A (Hsp70) member 5)
- HSD17B4 (hydroxysteroid 17-beta dehydrogenase 4)
- C4B (complement C4B (Chido/Rodgers blood group))
- PRDX1 (peroxiredoxin 1)
- PLOD1 (procollagen-lysine,2-oxoglutarate 5-dioxygenase 1)
- HSP90B1 (heat shock protein 90 beta family member 1)
- FLNA (filamin A)
- HSP90AA1 (heat shock protein 90 alpha family class A member 1)
- HSP90AB1 (heat shock protein 90 alpha family class B member 1)
- HSPA1L (heat shock protein family A (Hsp70) member 1 like)
- DCP1A (decapping mRNA 1A)
- USP43 (ubiquitin specific peptidase 43)
- EEF1A2 (eukaryotic translation elongation factor 1 alpha 2)
- EDC3 (enhancer of mRNA decapping 3)
- CAPRIN1 (cell cycle associated protein 1)
- TEX15 (testis expressed 15, meiosis and synapsis associated)
- HELQ (helicase, POLQ like)
- TUBB4B (tubulin beta 4B class IVb)
- SRRM2 (serine/arginine repetitive matrix 2)
- NBR1 (NBR1 autophagy cargo receptor)
- ACTG1 (actin gamma 1)
- HSPA8 (heat shock protein family A (Hsp70) member 8)
- PIKFYVE (phosphoinositide kinase, FYVE-type zinc finger containing)
- LOC729162
- CPSF6 (cleavage and polyadenylation specific factor 6)
- WNK2 (WNK lysine deficient protein kinase 2)
- AHNAK (AHNAK nucleoprotein)
- IGFBP3 (insulin like growth factor binding protein 3)
- CD2AP (CD2 associated protein)
- MCM3 (minichromosome maintenance complex component 3)
- HSF1 (heat shock transcription factor 1)
- TUBA3E (tubulin alpha 3e)
- TTLL8 (tubulin tyrosine ligase like 8)
- DDX17 (DEAD-box helicase 17)
- FHL3 (four and a half LIM domains 3)
- RAB33B (RAB33B, member RAS oncogene family)
- PCMT1 (protein-L-isoaspartate (D-aspartate) O-methyltransferase)
- C6orf132 (chromosome 6 open reading frame 132)
- C1orf226 (chromosome 1 open reading frame 226)
- ANXA2 (annexin A2)
- PCBP1 (poly(rC) binding protein 1)
- RPL11 (ribosomal protein L11)
- TOPORS (TOP1 binding arginine/serine rich protein, E3 ubiquitin ligase)
- DDX3Y (DEAD-box helicase 3 Y-linked)
- ABTB2 (ankyrin repeat and BTB domain containing 2)
- CAPZB (capping actin protein of muscle Z-line subunit beta)
- TUBA1C (tubulin alpha 1c)
- KIF23 (kinesin family member 23)
- LMNA (lamin A/C)
- ACTG2 (actin gamma 2, smooth muscle)
- HSPA2 (heat shock protein family A (Hsp70) member 2)
- SCRIB (scribble planar cell polarity protein)
- APOE (apolipoprotein E)
- SRI (sorcin)
- NPAT (nuclear protein, coactivator of histone transcription)
- PTBP1 (polypyrimidine tract binding protein 1)
- GTF2I (general transcription factor IIi)
- RARS1 (arginyl-tRNA synthetase 1)
- GIGYF2 (GRB10 interacting GYF protein 2)
- PLOD2 (procollagen-lysine,2-oxoglutarate 5-dioxygenase 2)
- RBBP5 (RB binding protein 5, histone lysine methyltransferase complex subunit)
- SFPQ (splicing factor proline and glutamine rich)
